# Chromosome UScaf2076

Organism: Sus scrofa
Source: miEAA, miRBase Chromosomes mature

microRNAs (1):
ssc-miR-10384
